Organism: Homo sapiens
Source: Harmonizome dataset GeneSigDB Published Gene Signatures
Set type: PubMedID
Association: gene-PubMedID associations by PubMedID of publication reporting gene signature
Measurement: association by data aggregation

Genes (22):
ADCY9, DUSP4, EGFR, GALNT10, GTF2E2, HIP1, HLA-DMA, KAT8, KIAA0319L, KYNU, LRRC31, LRRC47, MRTFB, PRDM4, RAD51B, RFK, RHCE, RNF40, RUSF1, SLC52A1, TNFRSF10B, TXNRD1

Gene set: 19525976-Table1a
Study: PMID:19525976
Link: http://genesigdb.org/genesigdb/signaturedetail.jsp?signatureId=19525976-Table1a
